Organism: Mus musculus
Source: miEAA, miRWalk Diseases mature

microRNAs (1):
- mmu-miR-15a-5p

microRNA set: Cerebral Infarction
